Set: TG(14:0/22:2(13Z,16Z)/20:4(8Z,11Z,14Z,17Z))
Species: Homo sapiens
Database: Harmonizome dataset HMDB Metabolites of Enzymes
Link: http://www.hmdb.ca/metabolites/HMDB42686
Set type: metabolite
Association: protein-metabolite associations by manual literature curation
Measurement: association by literature curation

Genes (34):
- APOA1 (apolipoprotein A1)
- APOA4 (apolipoprotein A4)
- APOA5 (apolipoprotein A5)
- APOB (apolipoprotein B)
- APOC3 (apolipoprotein C3)
- APOE (apolipoprotein E)
- CD36 (CD36 molecule (CD36 blood group))
- CEL (carboxyl ester lipase)
- CES1 (carboxylesterase 1)
- CETP (cholesteryl ester transfer protein)
- CPT1A (carnitine palmitoyltransferase 1A)
- CPT1B (carnitine palmitoyltransferase 1B)
- CPT2 (carnitine palmitoyltransferase 2)
- DGAT1 (diacylglycerol O-acyltransferase 1)
- DGAT2 (diacylglycerol O-acyltransferase 2)
- LIPA (lipase A, lysosomal acid type)
- LIPC (lipase C, hepatic type)
- LIPE (lipase E, hormone sensitive type)
- LIPF (lipase F, gastric type)
- LIPG (lipase G, endothelial type)
- LPL (lipoprotein lipase)
- MGLL (monoglyceride lipase)
- MOGAT1 (monoacylglycerol O-acyltransferase 1)
- MOGAT2 (monoacylglycerol O-acyltransferase 2)
- MOGAT3 (monoacylglycerol O-acyltransferase 3)
- MTTP (microsomal triglyceride transfer protein)
- P4HB (prolyl 4-hydroxylase subunit beta)
- PLB1 (phospholipase B1)
- PNLIP (pancreatic lipase)
- PNLIPRP1 (pancreatic lipase related protein 1)
- PNLIPRP2 (pancreatic lipase related protein 2 (gene/pseudogene))
- PNPLA3 (patatin like domain 3, 1-acylglycerol-3-phosphate O-acyltransferase)
- PNPLA4 (patatin like domain 4, phospholipase and triacylglycerol lipase)
- SLC27A1 (solute carrier family 27 member 1)
